chromosome passenger complex localization to kinetochore
Homo sapiens, Gene Ontology annotations

A cellular protein complex localization that acts on a chromosome passenger complex; as a result, the complex is transported to, or maintained in, a specific location at the kinetochore. A chromosome passenger complex is a protein complex that contains the BIR-domain-containing protein Survivin, Aurora B kinase, INCENP and Borealin, and coordinates various events based on its location to different structures during the course of mitosis.

Identifier: GO:0072356
Synonyms: chromosomal passenger complex localization to kinetochore; CPC complex localization to kinetochore; CPC localization to kinetochore
Parent terms: is a protein-containing complex localization; is a protein localization to kinetochore
Aspect: biological process
Evidence codes: IBA biological aspect of ancestor; IMP mutant phenotype

Genes annotated directly (1):
- RCC2 (regulator of chromosome condensation 2): involved in, IMP PMID:12919680; IBA
